Organism: Bos taurus
Source: Gene Ontology annotations
Aspect: cellular component
Evidence codes: IEA electronic annotation

Genes annotated directly (2):
- BSN (bassoon presynaptic cytomatrix protein): is active in, IEA
- MYO6 (myosin VI): is active in, IEA

GO term: cochlear hair cell ribbon synapse
A ribbon synpase of an auditory hair cell of the cochlear. These ribbon synapses contain spherical synaptic ribbons and lack and arciform density.
Identifier: GO:0098683
Parent terms: is a ribbon synapse
